# metal resistance: increased (cobalt(2+))

Organism: Saccharomyces cerevisiae S288C
Source: Saccharomyces Genome Database phenotype annotations

Genes whose perturbation gives this phenotype (26):
- PEP8 (retromer subunit PEP8): null, classical genetics, resistant to CoCl2 PMID:18394190
- CLN3 (cyclin CLN3): null, classical genetics, resistant to CoCl2 PMID:18394190
- SNX3 (Snx3p): null, classical genetics, resistant to CoCl2 PMID:18394190
- BUL1 (ubiquitin-ubiquitin ligase BUL1): null, classical genetics, resistant to CoCl2 PMID:18394190
- CUZ1 (Cuz1p): null, classical genetics, resistant to CoCl2 PMID:18394190
- TRE1 (Tre1p): null, classical genetics, resistant to CoCl2 PMID:18394190
- MAM3 (Mam3p): null, classical genetics, resistant to CoCl2 PMID:18394190
- VPS60 (Vps60p): null, classical genetics, resistant to CoCl2 PMID:18394190
- VPS38 (Vps38p): null, classical genetics, resistant to CoCl2 PMID:18394190
- FET4 (Fet4p): null, classical genetics, resistant to CoCl2 PMID:18394190
- MRP17 (mitochondrial 37S ribosomal protein bS6m MRP17): null, classical genetics, resistant to CoCl2 PMID:18394190
- SRB8 (Srb8p): null, classical genetics, resistant to CoCl2 PMID:18394190
- RIM13 (Rim13p): null, classical genetics, resistant to CoCl2 PMID:18394190
- ATX2 (Mn(2+) transporter ATX2): null, classical genetics, resistant to CoCl2 PMID:18394190
- TYW1 (putative tRNA 4-demethylwyosine synthase): overexpression, classical genetics, highly resistant to cobalt PMID:21917924
- NNF2 (Nnf2p): null, classical genetics, resistant to CoCl2 PMID:18394190
- SIF2 (Sif2p): null, classical genetics, resistant to CoCl2 PMID:18394190
- VTC4 (Vtc4p): null, classical genetics, resistant to CoCl2 PMID:18394190; null, classical genetics PMID:34070801
- TNA1 (Tna1p): null, classical genetics, resistant to CoCl2 PMID:18394190
- VTC5 (Vtc5p): null, classical genetics, resistant to CoCl2 PMID:18394190
- SMF2 (divalent metal ion transporter SMF2): null, classical genetics, resistant to CoCl2 PMID:18394190
- SIW14 (putative tyrosine protein phosphatase SIW14): null, classical genetics, resistant to CoCl2 PMID:18394190
- VPS5 (sorting nexin 1): null, classical genetics, resistant to CoCl2 PMID:18394190
- VTC1 (Vtc1p): null, classical genetics, resistant to CoCl2 PMID:18394190
- SAP190 (Sap190p): null, classical genetics, resistant to CoCl2 PMID:18394190
- VPS30 (beclin 1): null, classical genetics, resistant to CoCl2 PMID:18394190

Parent terms: is a metal resistance: increased
